mitotic intra-S DNA damage checkpoint signaling (GO:0031573)
Mus musculus, miEAA, GO Annotations indirect mature

microRNAs (36):
- mmu-miR-105
- mmu-miR-124-3p
- mmu-miR-150-5p
- mmu-miR-15a-5p
- mmu-miR-17-5p
- mmu-miR-181a-5p
- mmu-miR-1971
- mmu-miR-1981-5p
- mmu-miR-19b-3p
- mmu-miR-1b-5p
- mmu-miR-223-3p
- mmu-miR-26a-5p
- mmu-miR-291a-3p
- mmu-miR-294-3p
- mmu-miR-295-3p
- mmu-miR-301b-3p
- mmu-miR-302a-3p
- mmu-miR-302b-3p
- mmu-miR-302d-3p
- mmu-miR-3087-3p
- mmu-miR-3110-5p
- mmu-miR-3113-5p
- mmu-miR-340-5p
- mmu-miR-3470b
- mmu-miR-34b-5p
- mmu-miR-377-3p
- mmu-miR-425-5p
- mmu-miR-451a
- mmu-miR-466f-3p
- mmu-miR-466m-3p
- mmu-miR-466o-3p
- mmu-miR-5125
- mmu-miR-5127
- mmu-miR-687
- mmu-miR-758-3p
- mmu-miR-9-5p
